Transcription factor: RBAK (RB associated KRAB zinc finger)
Species: Homo sapiens
Database: ChEA3 tissue library, endocrine glands
Content: genes co-expressed with the factor in samples of this tissue

Co-expressed genes (300):
RMP64, SMARCA5, BIVM-ERCC5, TSTD2, USP25, CSDE1, FIP1L1, AP3B1, GOLGA5, CEP70, ECPAS, TPR, RELCH, USP33, SETD3, REPS1, SMARCC1, ZNF229, THRAP3, GTF3C3, TRAPPC11, TENT2, MATR3, ZC3H14, GTF2A1,
ZNF559-ZNF177, ZNF510, SEC24B, PHF14, CHD4, MTR, NEK11, KTN1, OTUD4, PRR14L, NFXL1, MAP3K4, FBXL5, SEC23B, SKIC3, CEP192, FAM199X, FBXO38, SEL1L, SMARCAD1, RAF1, CAST, MIOS, CEP295, HLTF,
SLC25A12, UBR2, USP40, MANBA, KDM1A, INTS10, MAST2, HNRNPLL, SF3B1, FAM13B, PDIK1L, RBFOX2, EIF4G3, CDC27, DLG1, NUCKS1, GOSR2, PCM1, TRMT1L, CMTR1, ATG16L1, DDX24, MACROH2A1, CCNC, MON2,
TTC13, KDM1B, MTHFSD, BCLAF1, SNX4, COPA, RABEP1, TAS2R14, RANBP2, ALDH18A1, IPO11, RALGAPB, GEMIN5, REV1, NUP133, MDN1, U2SURP, IMPACT, CEP290, MORN1, AZIN1, LIMCH1, MBTPS1, DICER1, SUCO,
MSH3, TFCP2, SOS1, WDR11, HUWE1, VPS36, CANX, YEATS2, CDV3, NSMCE4A, FUBP3, DROSHA, PIK3R4, IPO5, PRKD3, CTPS2, NUDT12, USO1, NSMAF, HECTD1, GPR135, EXOC4, TRAPPC13, PEX1, MTOR,
ZNF182, CNOT6, DDX46, USP47, SLC30A9, CHD8, PHF2, UBE3C, CFAP97, DHX40, PJA2, TASOR, GOLGA8K, ZHX1, ATE1, SECISBP2, OXNAD1, GPR180, CNOT1, ZNF655, ERC1, NCBP1, HDLBP, GS1-124K5.2, SLC25A36,
ZNF189, SLC44A1, FAM114A2, ZFYVE9, DMXL1, PHF3, USP16, LRBA, TUB, TASOR2, KIAA0232, PAXIP1, MARF1, TM9SF3, USP48, LARP4B, DNAJC10, CHD6, CEP350, IQGAP1, LARS1, TRAPPC10, TRRAP, GTF3C1, SCAF11,
NARS1, SRRM1P3, CTD-2027I19.2, SH3GLB1, SND1, INVS, SP1, STT3B, ZXDC, COG6, DPP8, WAPL, ANKRD17, UPF2, CCDC47, TARBP1, ALMS1, ERCC6, EDEM3, B3GLCT, SETX, PAPOLA, ZNF214, ARHGEF7, PUM2,
SREK1, DMTF1, SHPRH, FAM120A, CLDN20, GOPC, URI1, ZNF607, KLHL12, POLI, APPL1, CNTN3, ANKRD26, ERLIN2, METTL4, MAP4K3, RBM11, TCF20, CAPN7, KDM4C, LMBRD2, LUC7L2, QSER1, TBC1D5, ZNF30,
ZNF221, IFT54, PDE7A, MAGI1, ZNF132, TOP2B, ANKRD27, CBFB, ZSCAN29, COG3, ADAR, MDH1B, NSD1, CPLANE1, GLG1, VPS8, GOLGB1, MAP3K2, ZNF84, AKAP11, RIF1, ZNF140, RNF13, AREL1, BLTP1,
EIF4B, ANKRD28, CRYZ, BLTP2, AMD1P3, ZZZ3, BIRC6, ASB14, DNAH6, ACAD11, FKTN, ARHGEF11, XRCC5, PLCG1, DDX31, ELP2, ARFIP1, DTX2P1, HNRNPDL, LRP6, EXOC5, HNRNPUL2-BSCL2, NONO, SLC35D2, PDCD6IP,
ZMYND11, KEAP1, MBIP, OSBPL11, CTTNBP2, USP34, PDE1A, BOD1L1, CDK13, CASC3, SPICE1, USP9X, PHKB, UBR3, FNTB, XXBAC-B562F10.11, AC007000.10, TECTA, CTNNA1, ADHFE1, CUL4B, RHOT1, DPY19L2P1, ZNF252P, DDX23
